Organism: Homo sapiens
Source: ChEA3 tissue library, lung
Content: genes co-expressed with the factor in samples of this tissue

Co-expressed genes (300):
ZFHX3, NOVA2, RP11-651K21.1, FEZF2, STUM, SKOR2, HS3ST4, SP8, CUL3, IGLV4-3, AL137164.1, RP11-598O12.1, GSG1L, DEPP1, TSPAN7, RP11-17E4.1, DOCK4, BMPR2, RNGTTP1, PRKCE, NTM, DISP1, RP11-861L17.2, POU3F2, KDR,
ACVRL1, TEK, TANC1, CTD-2024I7.1, PHB1P2, RP11-1070B7.3, AHNAK, SHROOM4, RP11-927P21.12, ALDH7A1P2, ARHGAP31, SVEP1, MMRN2, PECAM1, RALGAPA2, EGFL7, OR5P3, RP11-179D22.1, ABCA1, MACF1, STARD9, MCRIP2P2, HERC1, GPER1, AIG1P1,
VPS13D, CHIAP2, RAPGEF5, POU3F3, HMBOX1, SMG1P1, WDFY3, JCAD, OR5P2, COX6CP18, PPP1R12B, AC010970.2, RAPGEF2, SPTAN1, SNX2P2, ARHGEF12, VWF, RP11-688H10.1, QKI, ZNF460, GLRX5, NR3C2, PLCG2, AIMP1P2, KL,
MTCO1P46, FCN3, ANO2, HIPK3, HSPA12B, ERBB4, FKBP1AP2, SMAD6, DENND3, MTND2P23, HIPK1, PREX2, PTPRB, RP11-21M7.2, NOD1, SYDE2, LDB2, AKIRIN1P1, KMT2A, DDX39BP1, RP11-510P12.1, GPC5, DOCK9, TCP11L2, RP11-384L8.2,
APBB2, AFF1, TGFBR2, CBL, CYP4A44P, RBMS2, PCDH12, BCAS2P3, HECW2, SPTBN1, ANK3, C1orf198, RAPGEF4, UTRN, SLC6A4, CTNND1, MED13L, TJP1, KHDRBS2, RP11-17G11.1, PLEKHG1, LRCH1, REPS2, SYNE1, DYRK1A,
AQP1, GBP4, LIMD1, AC003080.4, UBR2, DPYSL2, BNIP3P39, FMNL3, KANSL1, RP11-795J1.2, NEBL, RP3-525L6.2, PALM2AKAP2, GSN, HMGB3P18, RP11-1060J15.3, RP11-436M15.1, RP11-263C24.3, LMCD1, ATXN1, AGBL1, PRICKLE2, TACC1, GAPDHP59, SNRPGP18,
HEG1, UBR4, RBMX2P4, DGKH, CTC-250P20.1, ITPR1, RNF169, AC084290.2, KCTD12, CALCRL, TIMP3, ARID1B, EPB41L5, SEMA3G, RAPGEF1, SASH1, AC005008.3, KIF1B, PODXL, TMEM100, PDZD2, CYP1A1, CTB-152G17.4, HBA2, NHSL2,
PURA, SP1, ABLIM1, GAB1, PRB2, PRDX3P4, RP11-155N3.4, LNPEP, RP11-312B8.2, FYCO1, PRX, SCAF8, PRSS48, AC017028.1, RP11-399K21.5, RP11-2A1.1, PCDH17, SOSTDC1, CD93, TNS1, AC121251.1, RP11-344N10.4, RP11-1070B7.1, KMT2C, SPINT5P,
FRY, RAMP3, MYCBP2, CTD-2540L5.9, AFDN, TRANK1, GALNT18, RP11-1110J8.1, LAMB2, RP1-224A6.8, RP11-797J4.1, PPFIBP1, PRB3, CTC-260E6.7, TRIP12, SORBS1, SETBP1, CDH5, COX6CP17, ILF2P1, FGD5, GNA14, CMKLR1, CEMIP2, ADAMTS8,
ATP13A4, SHE, RGS3, NDUFA3P2, LARP4B, AC022819.1, UBR3, MIDEAS, HTT, U51561.1, MYH10, EFCC1, RP11-239C9.1, NDUFB4P6, NRSN1, KANK3, OTUD4, CLEC3B, AMELX, MAMDC2, GPR52, SNRK, ZNF236, MAGI1, PCNX1,
RP4-620E11.4, FNIP2, TCF4, PRR4, RC3H1, TIE1, RP1-209B5.2, PLEKHM3, BNIP3P42, INO80D, H1-2, ZFYVE9, ARRB1, RYR2, AC018865.11, AC003989.4, RP11-317B17.4, ZZEF1, GTF3AP2, TNRC6B, CLASP2, PHACTR2, EIF4E3, BBS9, RP5-1163L11.2,
RP11-1195F20.7, SIK2, SMAD4, SON, LRRTM2, CLASP1, GJA6P, STAT3, TBC1D2B, AC104058.1, USP24, SAMD4A, MOCS1, VIPR1, INO80, NDUFB5P2, ANOS1, ALMS1, RPS29P22, USP54, RP11-477L16.2, DLC1, UNC13B, RGPD5, GS1-600G8.4

Transcription factor: FOXB2 (forkhead box B2)
